# mitochondrial [2Fe-2S] assembly complex

Organism: Schizosaccharomyces pombe
Source: Gene Ontology annotations
Aspect: cellular component
Evidence codes: IEA electronic annotation; TAS traceable author statement

A protein complex capable of forming 2Fe-2S clusters in mitochondria. In humans it consists of ISCU, NFS1, LYRM4, NDUFAB1 and FXN.

Genes annotated directly (7):
- arh1 (mitochondrial): part of, TAS PMID:34660592
- etp1 (monooxygenase-ferredoxin fusion protein): part of, TAS PMID:34660592
- SPOM_SPAC4H3.09 (type II fatty acid synthase subunit): part of, TAS PMID:34660592; IEA
- isu1 (Fe-sulfur cluster assembly protein Isu1): part of, TAS PMID:34660592
- fxn1 (frataxin): part of, TAS PMID:34660592
- isd11 (Fe-sulfur cluster assembly protein Isd11): part of, TAS PMID:34660592
- nfs1 (cysteine desulfurase Nfs1): part of, TAS PMID:34660592

Identifier: GO:0099128
Synonyms: mitochondrial ISCU complex
Parent terms: is a mitochondrial protein-containing complex; is a L-cysteine desulfurase complex; is a iron-sulfur cluster assembly complex
